Organism: Mus musculus (genes given as human orthologs)
Source: Harmonizome dataset MPO Gene-Phenotype Associations
Set type: phenotype
Association: gene-phenotype associations from phenotyping studies of knockout mice
Measurement: association by various assays depending on phenotype

Genes (164):
ABCA12, ABCA3, ADAM17, ADGRF5, AK7, ANK3, ANO1, AQP3, ASCL1, ATF5, B3GNT2, BBS1, BBS4, BID, BLOC1S6, BMPER, BRAF, C3AR1, CASP3, CASP9, CAV1, CBY1, CCKAR, CCN2, CDKN2C,
CEBPA, CELSR1, CEP290, CFTR, CHL1, CHRNA7, CISH, CITED2, CLCA1, CNGA2, CRB3, CRH, CRK, CXCR2, CYP1A2, DHCR7, DLX5, DNAAF2, DNAH5, E2F4, EBF2, EDA, EDARADD, EGFR, EPAS1,
ERRFI1, EYA1, FBN1, FEZF1, FGF10, FOXG1, FOXJ1, FOXP3, FPR2, FRAS1, FST, FSTL1, GDF11, GFY, GLI2, GLI3, GPR4, GREM1, GSC, GSX2, H2BC11, HBEGF, HCK, HES1, HESX1,
HIKESHI, HOPX, HOXA5, HPS1, HSD11B1, HSPA5, HYDIN, IGF1, IL33, IL4R, INSM1, ITGA3, ITGB4, KIF19, KRAS, LGALS1, LHX4, LIPA, LMO7, LOX, LRRK2, LYST, LYZ, MAPK6, MARVELD2,
MKKS, MMP14, MNS1, NABP2, NDST1, NEDD4L, NEUROD1, NFIB, NKX2-1, NKX2-8, NOS3, NPC1, NPC2, NPY1R, NPY2R, NR3C1, NUBP1, NXNL2, ODAD2, OR8A1, OTX2, PAM, PAX6, PDPN, PHIP,
PRDX6, PTGES3, PTHLH, PURA, RAB38, RELB, ROBO1, RORA, RUNX3, S1PR3, SAV1, SCGB1A1, SERPINB4, SFTPB, SFTPC, SFTPD, SIX1, SNX5, SPDEF, STAT6, TAB1, TACR1, TCF21, TEKT2, TGFB3,
THBS1, TMEM38B, TNFRSF11A, TP63, TRIP11, TRPS1, TTC8, TTLL1, ULK4, VANGL2, VDAC3, WNT7B, ZEB1, ZNF423

Set: abnormal respiratory epithelium morphology
Any structural anomaly of the pseudostratified ciliated epithelium that lines much of the conducting portion of the airway, including part of the nasal cavity and larynx, the trachea, and bronchi. (Human Phenotype Ontology, HP_0012253)
Link: http://www.informatics.jax.org/searches/Phat.cgi?id=MP:0010942
